Organism: Saccharomyces cerevisiae S288C
Source: Gene Ontology annotations
Aspect: biological process
Evidence codes: IDA direct assay; IMP mutant phenotype

Genes annotated directly (3):
- EFM3 (protein-lysine N-methyltransferase): involved in, IDA (has input EFT1) PMID:25086354; IMP (has input EFT1) PMID:25086354; IDA PMID:25231979; IMP (has input EFT1) PMID:25231983
- EFM5 (protein-lysine N-methyltransferase): involved in, IMP (has input TEF1) PMID:25446118; IDA (has input TEF1) PMID:26545399
- RKM2 (protein-lysine N-methyltransferase): involved in, IMP PMID:17005568

GO term: peptidyl-lysine trimethylation
The methylation of peptidyl-lysine to form peptidyl-N6,N6,N6-trimethyl-L-lysine.
Identifier: GO:0018023
Parent terms: is a peptidyl-lysine methylation
